# SP8 (Sp8 transcription factor)

Organism: Homo sapiens
Source: ChEA3 tissue library, liver
Content: genes co-expressed with the factor in samples of this tissue

Co-expressed genes (300):
SKOR2, POU3F2, STUM, NOVA2, FOXB2, ZFHX3, POU3F3, HMGB3, FEZF2, ZIC5, TAS2R41, RP11-424I3.1, TSPAN7, RPL18AP14, KRT19P4, HS3ST4, ANKRD30BL, CR848007.5, RP11-703P11.1, CXXC4, NPAS3, CPEB2, OR13C4, FOXF2, TUBBP10,
GSG1L, NPM1P11, RP3-377O6.2, OR13C1P, HIGD1AP6, RP4-808O4.2, RNFT1P2, NMNAT1P1, NKX2-3, CTD-2265D6.2, REPS2, ELOA3DP, ERVW-1, NCAM2, MEX3D, HOXC12, CH17-472G23.4, RP11-404G16.2, AC104772.1, RP11-459O16.7, BRWD1P2, RP4-631H13.5, ANKRD20A7P, RP11-118B18.3, AC006994.1,
CUL3, RP11-511B23.4, RP11-312P21.2, RTTN, TSHR, RP11-427P5.2, ADRA1A, RPL7AP15, OR13C3, HNRNPA1P29, TRAJ58, CR769776.3, AC006499.1, MTND4P19, CHCHD2P5, OR13C9, RP11-268G12.2, AL133247.3, RASGEF1C, MRPL57P6, MAP1LC3BP1, CTD-2553L13.7, RP11-407P18.1, GPM6BP1, GPM6BP2,
AC009541.1, FNIP2, SNX18P5, GAPDHP16, RPSAP72, THUMPD3P1, RP1-209B9.2, RP11-496B10.1, AC104651.3, RP11-275N1.3, RP3-419C19.2, PSD3, LPA, SIK3, VTA1P2, RP11-214O14.1, MTCYBP23, TENM2, RP11-299A16.1, PKP4P1, EXOC3, PPP1R11P2, SERBP1P6, PDE4DIP, RP1-92C4.1,
SLCO1B7, RP11-399F4.1, GCNT1P3, THAP12P7, PPP1R14BP5, POLR2CP1, TYRO3P, C11orf42, OPCML, PIK3R1, PIK3C2G, RP11-272L13.2, KCNT2, RP11-472F19.1, AC006499.4, CCNB1IP1P1, EIF5A2P1, PTPN2P2, KLF15, SOX5, RP11-925D8.1, RP11-183E9.2, RP11-420B22.2, YBX1P3, SPTLC3,
ARL2BPP8, OR10AC1, KRT17P8, ONECUT2, PHLDB2, PALM2AKAP2, RP11-317M22.1, NDUFA8P1, QRSL1P1, RP11-959F10.6, B4GALNT2, RP11-702L6.1, SNRPCP15, NPHP3-ACAD11, AC096949.1, FNDC9, RP11-403E24.1, CTD-3116E22.6, EFCAB3, ST8SIA3, SF3A3P1, LLNLF-18A12.1, IGSF5, AR, INVS,
GXYLT1P5, SPATA31G1, RP11-925D8.3, AC002127.2, HMGB3P9, MYO9A, ACNATP, AC022819.1, RPL12P36, WWC2, LRRTM3, CTC-287O8.1, MEGF11, PTPN5, TRPM7, RP1-95L4.2, RP11-297K7.1, RPL17P25, PGAP1, COX6B1P4, ATP8A2P2, CTD-2024I7.1, TRAJ24, RP11-673D15.9, N4BP2,
NKAIN3, SLC2A3, NLRP7, CTD-2197M16.1, AMOT, AKR1C5P, ARHGEF26, RP1-145M24.1, TAS2R3, DNAJC19P1, RP11-397K18.1, ADAMTS19, OR5AN1, ANKS1A, MESTP1, HMGB3P21, RP11-373N22.4, CAMK2D, AMER1, NIP7P3, FABP5P15, APOB, SCN7A, ATP7B, CTD-2266L18.1,
LAMA1, IL1RAP, IHH, PITX2, POU5F1P5, ABCA1, RP11-439E19.6, SELENOV, ZNF826P, FZD4, DUTP1, FYTTD1P1, SYTL5, ZNF780A, AC003989.4, RP4-655L22.5, EIF4EBP2, APELA, SHOC1, ANKRD20A2P, THSD7A, LAP3P1, LGSN, NBPF12, RP11-289A15.1,
TIGD1, HSPE1P11, NFIA, RP11-17E4.1, DMXL1, ITPR2, NR6A1, RNF152, ZNF471, FOXO1, CTSV, RP11-176H8.1, CHRM5, RP11-557J10.3, ATXN1, LIFR, PTPRS, AP001187.11, RP11-718L23.1, KBTBD11, NEK10, CDH2, RPS4XP18, CLDN19, RP4-682C21.2,
HECW2, KIAA0825, CRIPTOP7, FRRS1, AC004022.8, REDIC1, LDLRAD4, ERVFRD-1, ATP1B1P1, PGAM1P4, DNMT3B, BRSK1, SYNE1, TMCC1P1, METTL25, RP11-647O20.1, CUBN, ZNF592, TUB, EIF2S2P2, IGSF11, CICP3, OR4E1, ZNF965P, VPS13D,
BIRC6, SKP2, NANOGP4, PRKAG3, RP11-767N6.2, NR3C2, PURA, MAGI1, APBA1, RP11-484L7.2, KIAA1958, MYCBP2, RP5-836E8.1, OR4F16, OR4F29, COL25A1, CTD-2560C21.1, CLDN20, GLRX5, HEMK2, ZNF516, PDE6C, BNIP3P15, RP1-76C18.1, KATNBL1P5
